TG(14:1(9Z)/20:3n6/16:1(9Z))
Homo sapiens, Harmonizome dataset HMDB Metabolites of Enzymes

Link: http://www.hmdb.ca/metabolites/HMDB48139
Set type: metabolite
Association: protein-metabolite associations by manual literature curation
Measurement: association by literature curation

Genes (34):
- APOA1 (apolipoprotein A1)
- APOA4 (apolipoprotein A4)
- APOA5 (apolipoprotein A5)
- APOB (apolipoprotein B)
- APOC3 (apolipoprotein C3)
- APOE (apolipoprotein E)
- CD36 (CD36 molecule (CD36 blood group))
- CEL (carboxyl ester lipase)
- CES1 (carboxylesterase 1)
- CETP (cholesteryl ester transfer protein)
- CPT1A (carnitine palmitoyltransferase 1A)
- CPT1B (carnitine palmitoyltransferase 1B)
- CPT2 (carnitine palmitoyltransferase 2)
- DGAT1 (diacylglycerol O-acyltransferase 1)
- DGAT2 (diacylglycerol O-acyltransferase 2)
- LIPA (lipase A, lysosomal acid type)
- LIPC (lipase C, hepatic type)
- LIPE (lipase E, hormone sensitive type)
- LIPF (lipase F, gastric type)
- LIPG (lipase G, endothelial type)
- LPL (lipoprotein lipase)
- MGLL (monoglyceride lipase)
- MOGAT1 (monoacylglycerol O-acyltransferase 1)
- MOGAT2 (monoacylglycerol O-acyltransferase 2)
- MOGAT3 (monoacylglycerol O-acyltransferase 3)
- MTTP (microsomal triglyceride transfer protein)
- P4HB (prolyl 4-hydroxylase subunit beta)
- PLB1 (phospholipase B1)
- PNLIP (pancreatic lipase)
- PNLIPRP1 (pancreatic lipase related protein 1)
- PNLIPRP2 (pancreatic lipase related protein 2 (gene/pseudogene))
- PNPLA3 (patatin like domain 3, 1-acylglycerol-3-phosphate O-acyltransferase)
- PNPLA4 (patatin like domain 4, phospholipase and triacylglycerol lipase)
- SLC27A1 (solute carrier family 27 member 1)
